microRNA set: GO0031512 motile primary cilium
Species: Mus musculus
Database: miEAA, miRWalk GO mature

microRNAs (9):
- mmu-miR-136-5p
- mmu-miR-15a-5p
- mmu-miR-17-5p
- mmu-miR-181a-5p
- mmu-miR-301b-3p
- mmu-miR-340-5p
- mmu-miR-425-5p
- mmu-miR-541-5p
- mmu-miR-7b-5p
